Organism: Homo sapiens
Source: ChEA3 tissue library, prostate
Content: genes co-expressed with the factor in samples of this tissue

Co-expressed genes (300):
SLC1A2 APOBEC4 AP006294.2 FMO6P OR5G5P RP11-421K23.1 RP11-809N8.6 RP11-338O1.3 RP11-263C24.3 OR2T29 SNRPGP5 RPS24P14 RP4-635A23.4 SLC22A24 IFIT6P OR2G3 OR14K1 RP11-467I20.4 SDHCP2 SLC22A6 OR52I2 RP11-549L6.2 CACYBPP1 RP11-959F10.5 RP11-293B7.1
AC090625.1 RP11-959F10.4 ART1 RP1-102G20.2 HMGB1P7 SLC25A18P1 RP11-293G6__B.8 RP4-562D20.2 RP11-309P22.1 RP11-170L9.1 RP11-330C7.4 OR2W5 HMGB4 RGS1 RP11-438N5.4 OR5G1P AC026185.1 GCSAML RP11-467I20.5 SNRPCP14 RP11-20E23.1 CYCSP28 RP11-526K21.2 GVINP2 OR52J3
FSHB CCND2P1 RP11-882I15.1 FMO7P OR14I1 OR51I1 DEFB108B MTND5P20 FXYD6P2 RP11-697H9.5 CTD-2218G20.1 RP11-377K22.2 OR52A5 PPP1R1AP1 C11orf40 AC079781.7 RP11-244H18.4 GSTO3P CALCP RP11-146F11.2 GLRX3P2 OR5P2 OR11L1 OR2T5 RP5-884C9.3
BNIP3P33 RP11-208P4.1 MTND6P14 RP11-179H18.8 TPT1P10 NDUFA8P1 RP11-91P24.3 RP11-248J23.7 FAM204BP NMNAT1P2 RP11-114G11.3 OR2G6 SAR1AP3 RP11-51E20.1 CROCCP5 OR52K2 ALDH7A1P4 OR5G3 RPL12P31 RP11-19N8.3 TOMM22P5 RP11-241I20.1 RP4-635A23.3 MTND1P34 EIF4A1P8
OR2AT2P METTL15P3 HSPD1P14 OR7E117P SNRPGP19 RP11-349G13.1 OR5P1P ZNF101P1 SFR1P1 MROH9 NEBL CLDN19 RP11-448N3.1 RP11-807H22.5 VPS26AP1 KCNK18 OR52W1 RP11-119F7.3 RP11-457D20.2 RP11-397P13.7 OR52J1P AP000438.4 RP11-707G14.8 SLC22A8 KCNA4
RP11-301M17.2 OR2T35 RP5-1092L12.2 OR2AS1P RP11-131K17.1 AKR1B1P2 MTCO2P23 RPL23AP22 YY1P1 RP11-666A1.4 AL022345.11 AC024067.1 RP11-490D19.8 RP11-255B23.1 MTATP8P1 LIPN RP11-214N16.2 IGKV1OR10-1 RPS12P18 OR7E33P RP11-144G6.13 SF3A3P1 NUTF2P5 RNFT1P2 RP11-326C3.16
RP11-432I13.6 RP11-510N19.2 RAB42P1 RP11-345I18.1 RP11-395G17.1 RP11-613F22.7 KRT8P51 AP000857.2 OSTCP5 HMGN1P30 AC104297.1 RP3-452M16.1 PRLHR OR52M1 EIF4A2P2 RP11-183E9.2 RP11-160H12.3 OR5B21 RPL36AP55 SNX18P10 YPEL5P2 COX6CP15 AC018463.4 AMD1P1 ARL6IP1P3
HMGN2P13 RP11-310E22.6 OR52J2P RP11-167N4.5 HMGN2P32 H3P36 OR4G11P HNRNPA3P1 MTND3P22 MTCO2P2 HSD3BP1 TOP1P1 RP11-797J4.1 AC009237.10 RPL39P26 NODAL MS4A6E TAF9BP2 MTND1P27 CFHR1 CYCSP34 RAC1P7 OR10V3P RP11-452K12.6 ATP6V1G1P4
PPIAP30 HNRNPA3P9 RP11-317F20.2 MTCO3P42 OR7E15P RP11-611O2.2 RPS3AP40 OR51A4 THEM7P TSHB TRMT112P6 LRRC18 OR10A5 RP11-472I20.6 NRBF2P4 CTD-2384B9.1 AC092106.2 RPS27P1 RP4-675G8.3 OR51R1P AC107081.1 OR14A2 LINC00328-2P BANF1P2 GPR52
RP4-640E24.1 CD46P1 AC016292.3 HNRNPRP1 OR1C1 RP11-613F22.6 OR2X1P RPS7P9 HRNR RP11-570G20.1 CTD-2381F24.1 RBBP4P1 RP11-348H3.4 OR5P4P RPS20P5 CTB-1144G6.5 PDSS1P1 HNRNPFP1 H2AZP4 HNRNPA1P76 RPS3AP30 OR51G1 CDC42P1 RP11-517P14.7 DDX10P1
OR52A4P RP11-344N10.4 GS1-124K5.7 RPL22P11 CTD-2325K12.1 SFTPA1 SERBP1P5 KATNBL1P2 OR51H1 RP11-312J18.3 RP11-259F16.3 RP11-235D19.4 MRPS10P1 RP5-901A4.4 CNN3P1 RP11-568K15.2 LDHAL6FP PRELID1P3 RP11-397P13.6 AC009506.2 RP1-209B5.2 OR13I1P SSX13P R3HDML RP11-399K21.5
RP11-129O7.2 RP11-302K17.3 FABP7P1 RP11-809N8.5 MRPL35P2 RPL12P29 RP11-351O1.3 OR51H2P RP4-809F4.1 OR51J1 RP11-193H5.7 OR51T1 RP11-288C17.1 OR51C4P RP11-420K10.1 RP11-295P9.2 RPL35AP23 OR2G2 RBMXL2 UCP3 RP11-1021O19.2 RP11-757C15.4 RP11-504G3.4 RP11-167N4.4 RAG1

Transcription factor: PROX1 (prospero homeobox 1)
